Organism: Mus musculus
Source: singleCellBase
Tissue: Adipose

Markers, PMID 32516575 (1):
- Klrg1 (killer cell lectin-like receptor subfamily G, member 1)

Markers, PMID 32516575 (1):
Klrb1c

Cell type: Natural killer T cells, Adipose
Subtypes: NKT1-A; NKT1-B
Papers: Distinct iNKT Cell Populations Use IFNgamma or ER Stress-Induced IL-10 to Control Adipose Tissue Homeostasis
